Pathway: celecoxib pharmacokinetics pathway
Species: Rattus norvegicus
Database: Rat Genome Database Pathway Ontology annotations
Description: The pathway of processing - absorption, distribution, metabolism or elimination of celecoxib - a selective inhibitor of cyclooxygenase 2 used for the treatment of osteoarthritis and rheumatoid arthritis. Genetic variations can result in changes in the availability of the drug.
Identifier: PW:0000762
Parent terms: is a celecoxib drug pathway
Evidence codes: ISO sequence orthology

Genes annotated directly: ISO from SMPDB (4):
- Ptgs1 (prostaglandin-endoperoxide synthase 1)
- Ptgs2 (prostaglandin-endoperoxide synthase 2)
- Cyp2d4 (cytochrome P450, family 2, subfamily d, polypeptide 4)
- Cyp3a2 (cytochrome P450, family 3, subfamily a, polypeptide 2)
